Compounds and their targets, Probes & Drugs
Organism: Homo sapiens

PD081885: ESR1 (biochemical pActivity 8.74); ESR2 (biochemical pActivity 6.48)
TRIOXIFENE: ESR1 (biochemical pActivity 8.77)
EM-651: ESR1 (biochemical pActivity 8.7; cellular pActivity 7.95); ESR2 (biochemical pActivity 8.7; cellular pActivity 7.95)
PD155468: ESR1 (biochemical pActivity 8.7; cellular pActivity 9.0); CRBN (cellular pActivity 9.3)
PD081568: ESR1 (biochemical pActivity 8.82); ESR2 (biochemical pActivity 7.14)
PD005067: ESR1 (biochemical pActivity 8.82); ESR2 (biochemical pActivity 7.92)
PD183080: ESR1 (biochemical pActivity 8.82); ESR2 (biochemical pActivity 8.7)
PD155472: ESR1 (biochemical pActivity 8.82; cellular pActivity 9.11); CRBN (cellular pActivity 9.4)
PD082023: ESR1 (biochemical pActivity 8.85); ESR2 (biochemical pActivity 6.73)
PD083338: ESR1 (biochemical pActivity 8.85); ESR2 (biochemical pActivity 7.51)
E2: ESR1 (biochemical pActivity 8.87); ESR2 (biochemical pActivity 8.35)
PD082714: ESR1 (biochemical pActivity 8.89); ESR2 (biochemical pActivity 7.28)
Compound 18: ESR1 (biochemical pActivity 8.89); ESR2 (biochemical pActivity 7.35)
PD155474: ESR1 (biochemical pActivity 8.92; cellular pActivity 9.16); CRBN (cellular pActivity 9.4)
PD084997: ESR1 (biochemical pActivity 9.0); ESR2 (biochemical pActivity 7.48)
PD083821: ESR1 (biochemical pActivity 9.0); ESR2 (biochemical pActivity 7.57)
PD081137: ESR1 (biochemical pActivity 9.05); ESR2 (biochemical pActivity 6.93)
RINTODESTRANT: ESR1 (biochemical pActivity 9.06; cellular pActivity 9.14)
DIETHYLSTILBESTROL: ESR1 (biochemical pActivity 9.07); ESR2 (biochemical pActivity 9.38); ESRRG (biochemical pActivity 6.2)
PD084583: ESR1 (biochemical pActivity 9.1); ESR2 (biochemical pActivity 7.4)
PD085415: ESR1 (biochemical pActivity 9.15); ESR2 (biochemical pActivity 6.87)
PD083895: ESR1 (biochemical pActivity 9.15); ESR2 (biochemical pActivity 7.14)
PD081785: ESR1 (biochemical pActivity 9.15); ESR2 (biochemical pActivity 7.57)
PD084792: ESR1 (biochemical pActivity 9.15; cellular pActivity 9.38); PGR (cellular pActivity 9.08)
PROTAC ER Degrader-4: ESR1 (biochemical pActivity 9.1; cellular pActivity 9.31); VHL (cellular pActivity 9.52)
PD082199: ESR1 (biochemical pActivity 9.22); ESR2 (biochemical pActivity 7.29)
PD081444: ESR1 (biochemical pActivity 9.22); ESR2 (biochemical pActivity 7.33)
PD082642: ESR1 (biochemical pActivity 9.22); ESR2 (biochemical pActivity 7.4)
PD084208: ESR1 (biochemical pActivity 9.22); ESR2 (biochemical pActivity 7.48)
AZ'6421: ESR1 (biochemical pActivity 9.22; cellular pActivity 9.31); VHL (cellular pActivity 9.52)
FULVESTRANT: ESR1 (biochemical pActivity 9.24); ESRRA (biochemical pActivity 8.64)
PD080845: ESR1 (biochemical pActivity 9.3); ESR2 (biochemical pActivity 7.23)
PD084324: ESR1 (biochemical pActivity 9.3); ESR2 (biochemical pActivity 7.25)
PD140859: ESR1 (biochemical pActivity 9.3; cellular pActivity 9.2); VHL (cellular pActivity 9.1)
PD140857: ESR1 (biochemical pActivity 9.3; cellular pActivity 9.26); VHL (cellular pActivity 9.22)
PD140865: ESR1 (biochemical pActivity 9.3; cellular pActivity 9.35); VHL (cellular pActivity 9.4)
PD083287: ESR1 (biochemical pActivity 9.4); ESR2 (biochemical pActivity 7.58)
AZD9496: ESR1 (biochemical pActivity 9.4); ESRRA (biochemical pActivity 9.43)
PD084858: ESR1 (biochemical pActivity 9.4; cellular pActivity 7.62)
BEXIRESTRANT: ESR1 (biochemical pActivity 9.52; cellular pActivity 9.52)
